# regulation of TRAIL production

Organism: Homo sapiens
Source: Gene Ontology annotations
Aspect: biological process
Evidence codes: IMP mutant phenotype

Any process that modulates the frequency, rate, or extent of TRAIL production.

Shown not to apply (1):
- PARK7 (Parkinsonism associated deglycase): involved in, IMP PMID:21785459

Further genes annotated to more specific terms (2):
- TNFRSF8 (TNF receptor superfamily member 8)
- HLA-E (major histocompatibility complex, class I, E)

Identifier: GO:0032679
Parent terms: is a regulation of tumor necrosis factor superfamily cytokine production
Regulates: regulates TRAIL production
Child terms with annotated genes: positive regulation of TRAIL production (2)
